# regulation of chromatin silencing (GO:0031935)

Organism: Drosophila melanogaster
Source: FlyEnrichr library GO Biological Process 2018
Set type: genes annotated to a Gene Ontology biological process

Genes (36):
cid Ibf1 Kdm3 CG8036 l(3)neo38 Cdc45 Pur-alpha Samuel Cp190 Ibf2 jim Naa40 vig2 msl-1 blanks e(y)3 JIL-1 polybromo Usp47 su(Hw) mu2 Elba1 Elba3 FRG1 Sirt6
e(y)2 Prp3 Trl psq BubR1 Hira msl-3 crol z Bap170 scny
